Organism: Escherichia coli K-12
Source: Gene Ontology annotations
Aspect: molecular function
Evidence codes: IDA direct assay; IEA electronic annotation; RCA reviewed computational analysis

Genes annotated directly (4):
- mdlB (ABC transporter family protein MdlB): enables, IEA
- mdlA (ABC transporter family protein MdlA): enables, IEA
- macB (ABC-type tripartite efflux pump ATP binding/membrane subunit): enables, IDA PMID:17214741; RCA PMID:11544226
- msbA (ATP-binding lipopolysaccharide transport protein): enables, IDA PMID:12842882

Complexes and other annotated entities (1):
- MacAB-TolC ABC transporter complex: enables, IDA PMID:11544226

GO term: ABC-type xenobiotic transporter activity
Catalysis of the reaction: ATP + H2O + xenobiotic(in) = ADP + phosphate + xenobiotic(out).
Identifier: GO:0008559
Synonyms: ATP-dependent xenobiotic transmembrane transporter activity; xenobiotic transmembrane transporting ATPase activity
Parent terms: is a xenobiotic transmembrane transporter activity; is a ABC-type transporter activity
